Organism: Candida parapsilosis CDC317
Source: Gene Ontology annotations
Aspect: biological process
Evidence codes: IEA electronic annotation

Genes annotated directly: acts upstream of or within, IEA (4):
- atp6 (ATP synthase subunit 6)
- atp9 (ATP synthase subunit 9)
- atp8 (ATP synthase subunit 8)
- CPAR2_600210 (uncharacterized protein)

Further genes annotated to more specific terms (1):
ATP2

GO term: proton motive force-driven ATP synthesis
The chemical reactions and pathways resulting in the formation of ATP driven by transport of protons across a membrane to generate an electrochemical gradient (proton-motive force).
Identifier: GO:0015986
Parent terms: is a ATP biosynthetic process
Child terms with annotated genes: proton motive force-driven mitochondrial ATP synthesis (1)
